# regulation of Ras protein signal transduction

Organism: Bos taurus
Source: Gene Ontology annotations
Aspect: biological process
Evidence codes: IBA biological aspect of ancestor; IEA electronic annotation; ISS sequence or structural similarity

Any process that modulates the frequency, rate or extent of Ras protein signal transduction.

Genes annotated directly (6):
- FOXM1 (forkhead box M1): involved in, IEA
- RABL3 (RAB, member of RAS oncogene family like 3): involved in, ISS; IEA
- SYDE2 (synapse defective Rho GTPase homolog 2): involved in, IBA
- RASGRF1 (Ras protein specific guanine nucleotide releasing factor 1): involved in, IEA
- FLCN (folliculin): involved in, ISS; IEA
- SYDE1 (synapse defective Rho GTPase homolog 1): involved in, IBA

Further genes annotated to more specific terms (29):
EPHB2, EPO, FBP1, FGF10, IGF1, LZTR1, MAPKAP1, MMD2, NOTCH1, NOTCH2, NTRK1, NUP62, PICALM, RASA2, RASA3, RASA4B, RASAL1, RASAL3, RASGRP1, SHOC2, SPRED1, SPRED3, SPRY1, SPRY2, SPRY4,
STAMBP, SYNGAP1, WHR1, WNT4

Identifier: GO:0046578
Parent terms: is a regulation of small GTPase mediated signal transduction
Regulates: regulates Ras protein signal transduction
Child terms with annotated genes: positive regulation of Ras protein signal transduction (11); negative regulation of Ras protein signal transduction (18)
